GO term: ferrous iron transmembrane transporter activity
Species: Candida tropicalis MYA-3404
Database: Gene Ontology annotations
Description: Enables the transfer of ferrous iron (Fe(II) or Fe2+) ions from one side of a membrane to the other.
Identifier: GO:0015093
Parent terms: is a iron ion transmembrane transporter activity
Aspect: molecular function
Evidence codes: IEA electronic annotation

Genes annotated directly (1):
- FTR1 (high-affinity iron permease): enables, IEA
